# Potassium Ion Transmembrane Transporter Activity (GO:0015079)

Organism: Homo sapiens
Source: Enrichr library GO Molecular Function 2026
Set type: genes annotated to a Gene Ontology molecular function
Resource: http://www.geneontology.org/

Genes (36):
- SLC12A4 (solute carrier family 12 member 4)
- KCNQ4 (potassium voltage-gated channel subfamily Q member 4)
- KCNK10 (potassium two pore domain channel subfamily K member 10)
- SLC12A2 (solute carrier family 12 member 2)
- KCNK16 (potassium two pore domain channel subfamily K member 16)
- KCNJ1 (potassium inwardly rectifying channel subfamily J member 1)
- PKD2 (polycystin 2, transient receptor potential cation channel)
- KCNK5 (potassium two pore domain channel subfamily K member 5)
- KCNK3 (potassium two pore domain channel subfamily K member 3)
- KCNA2 (potassium voltage-gated channel subfamily A member 2)
- HCN1 (hyperpolarization activated cyclic nucleotide gated potassium channel 1)
- SLC12A6 (solute carrier family 12 member 6)
- KCNC4 (potassium voltage-gated channel subfamily C member 4)
- MCOLN3 (mucolipin TRP cation channel 3)
- KCNU1 (potassium calcium-activated channel subfamily U member 1)
- KCNK13 (potassium two pore domain channel subfamily K member 13)
- KCNK12 (potassium two pore domain channel subfamily K member 12)
- P2RX7 (purinergic receptor P2X 7)
- KCNK6 (potassium two pore domain channel subfamily K member 6)
- TMEM38A (transmembrane protein 38A)
- TMEM175 (transmembrane protein 175)
- ABCC9 (ATP binding cassette subfamily C member 9)
- KCNK17 (potassium two pore domain channel subfamily K member 17)
- KCNK9 (potassium two pore domain channel subfamily K member 9)
- SLC12A5 (solute carrier family 12 member 5)
- KCNK1 (potassium two pore domain channel subfamily K member 1)
- KCNK7 (potassium two pore domain channel subfamily K member 7)
- TMEM38B (transmembrane protein 38B)
- MCOLN1 (mucolipin TRP cation channel 1)
- KCNN4 (potassium calcium-activated channel subfamily N member 4)
- SLC12A9 (solute carrier family 12 member 9)
- AQP1 (aquaporin 1 (Colton blood group))
- ABCC8 (ATP binding cassette subfamily C member 8)
- SLC12A7 (solute carrier family 12 member 7)
- KCNK4 (potassium two pore domain channel subfamily K member 4)
- SLC12A8 (solute carrier family 12 member 8)
